# tRNA methyltransferase activity

Organism: Bos taurus
Source: Gene Ontology annotations
Aspect: molecular function
Evidence codes: IBA biological aspect of ancestor; IEA electronic annotation; ISS sequence or structural similarity

Catalysis of the transfer of a methyl group from a donor to a nucleoside residue in a tRNA molecule. The methyl group can be transfered to the nucleobase or to the ribose group of the nucleoside.

Genes annotated directly (6):
- BCDIN3D (BCDIN3 domain containing RNA methyltransferase): enables, ISS
- FTSJ1 (FtsJ RNA 2'-O-methyltransferase 1): enables, IEA
- TRMT5 (tRNA methyltransferase 5): enables, IBA
- TRMT9B (tRNA methyltransferase 9B (putative)): enables, IEA
- TYW2 (tRNA wybutosine-synthesizing protein 2): enables, IBA
- TYW3 (tRNA-yW synthesizing protein 3 homolog): enables, IBA

Further genes annotated to more specific terms (22):
TARBP1 METTL8 TRMT11 TRDMT1 TRMT1L TRMT10C TRMT10B ALKBH8 METTL2A THUMPD3 TRMT61B NSUN3 TRMT1 THUMPD2 NSUN2 METTL1 TRMT13 TRMT61A TRMT10A TRMT44 METTL6 TRMT2A

Identifier: GO:0008175
Parent terms: is a RNA methyltransferase activity; is a catalytic activity, acting on a tRNA
Child terms with annotated genes: tRNA (uridine) methyltransferase activity (4); tRNA (guanine) methyltransferase activity (11); tRNA (adenine) methyltransferase activity (4); tRNA (cytidine) methyltransferase activity (7)
